Compound: Arvanil
Species: Homo sapiens
Database: DSigDB
Evidence: ChEMBL activity

Targets (2):
- ALDH1A1 (aldehyde dehydrogenase 1 family member A1): Potency 25118.9 nM
- HPGD (15-hydroxyprostaglandin dehydrogenase): Potency 31622.8 nM
